Organism: Bos taurus
Source: Gene Ontology annotations
Aspect: molecular function
Evidence codes: IEA electronic annotation

Genes annotated directly (1):
- ACSM3 (acyl-CoA synthetase medium chain family member 3): enables, IEA

GO term: propionate CoA-transferase activity
Catalysis of the reaction: acetyl-CoA + propanoate = acetate + propanoyl-CoA.
Identifier: GO:0018729
Parent terms: is a CoA-transferase activity
